Organism: Homo sapiens
Source: TFLink, small- and large-scale evidence

Targets (1):
STAT6

Transcription factor: ZNF747 (zinc finger protein 747)
